GO term: positive regulation of renal albumin absorption
Species: Mus musculus
Database: Gene Ontology annotations
Description: Any process that activates or increases the frequency, rate or extent of renal albumin absorption.
Identifier: GO:2000534
Parent terms: is a positive regulation of multicellular organismal process; is a regulation of renal albumin absorption
Regulates: positively regulates renal albumin absorption
Aspect: biological process
Evidence codes: IEA electronic annotation; IMP mutant phenotype; ISO sequence orthology

Genes annotated directly (1):
- Adipoq (adiponectin, C1Q and collagen domain containing): involved in, IMP PMID:18431508; IEA; ISO
